hsa-miR-107
Homo sapiens, Harmonizome dataset MiRTarBase microRNA Targets

Link: http://mirtarbase.mbc.nctu.edu.tw/php/detail.php?mirtid=MIRT000371
Set type: microRNA
Association: target gene-microRNA associations from low-throughput or high-throughput microRNA targeting studies
Measurement: association by data aggregation

Genes (55):
CYP2C8, DHX16, NINJ1, BACE1, MRPL12, PTEN, CCNE1, CHRM1, NFIA, KLF4, COPS7A, MYB, MRPL2, GUCD1, GPHRB, PHGDH, DICER1, RPSA, GANAB, ARNT, FBXW7, C21orf58, TUBA1B, ZDHHC4, CRKL,
CSNK1G2, HIF1A, CDK6, TUBB, TMEM87A, INSIG1, PLAG1, SLX9, CDCA4, TCF19, ATXN1L, GRN, PTGR3, BABAM1, METRNL, SAT1, SNX8, ADD2, DAPK1, NOTCH2, PSMB6, VEGFA, RPL27, TM9SF1, RAB1B,
GNS, PCSK5, WDR6, IER3IP1, RPAIN
